Organism: Macaca mulatta
Source: Gene Ontology annotations
Aspect: biological process
Evidence codes: IEA electronic annotation

Genes annotated directly (1):
- SLC25A3 (solute carrier family 25 member 3): involved in, IEA

GO term: mitochondrial phosphate ion transmembrane transport
The process in which a phosphate ion is transported across a mitochondrial membrane, into or out of the mitochondrion.
Identifier: GO:1990547
Parent terms: is a phosphate ion transmembrane transport
